Cell type: Cytotoxic T cell, Bone marrow
Species: Mus musculus
Database: CellMarker 2.0
Cell Ontology: CL:0000910
Papers: Single-cell lineage mapping of a diverse virus-specific naive CD35 T cell repertoire. The Journal of experimental medicine 2020 (PMID 33201171)
Tissue: Bone marrow
Condition: normal

Marker genes (4):
- Pdcd1 (programmed cell death 1): experiment (PMID 33201171)
- Slamf1 (signaling lymphocytic activation molecule family member 1): experiment (PMID 33201171)
- Havcr2 (hepatitis A virus cellular receptor 2): experiment (PMID 33201171)
- Lag3 (lymphocyte-activation gene 3): experiment (PMID 33201171)
